metathoracic leg taste bristle
Drosophila melanogaster, FlyBase phenotype annotations (phenotypic class, or the anatomical structure affected)

Spine shaped gustatory bristle, between 12-45 micrometers long, found on the metathoracic (3rd) leg of the adult. There are approximately 31-32 of these bristles per metathoracic leg.

Identifier: FBbt:00004421
Synonyms: 3rd leg gustatory bristle; 3rd leg taste bristle; metathoracic leg gustatory bristle
Parent terms: is a metathoracic bristle; is a metathoracic leg sensillum; is a leg taste bristle

Genes whose perturbation gives this phenotype (1):
- Poxn (Pox neuro): Poxn<ΔM22-B5> PMID:12421707
